GABBR1 (Homo sapiens): relations recorded in MSigDB transcription factor motif sets

GABBR1 has its expression controlled by GATA1; JUN; MAZ.